Organism: Caenorhabditis elegans
Source: Alliance of Genome Resources disease annotations
Further genes annotated only to more specific terms: 950
Evidence codes: IEA electronic annotation; IMP mutant phenotype; ISO sequence orthology

Associated genes (8):
- C05C10.3 (putative succinyl-CoA:3-ketoacid coenzyme A transferase, mitochondrial): marker via orthology, IEA based on OXCT1 (Hsa)
- C05C8.7 (mannose-6-phosphate isomerase): implicated via orthology, IEA based on MPI (Hsa)
- gly-20 (Alpha-1,6-mannosyl-glycoprotein 2-beta-N-acetylglucosaminyltransferase): implicated, ISO PMID:35586945
- kat-1 (Acetyl-CoA acetyltransferase homolog, mitochondrial): implicated via orthology, IEA based on ACAT1 (Hsa)
- T02G5.7 (Acetyl-CoA C-acetyltransferase): implicated via orthology, IEA based on ACAT1 (Hsa)
- tald-1 (Transaldolase): implicated, IMP PMID:28355222 | implicated via orthology, IEA based on TALDO1 (Hsa)
- tpi-1 (Triosephosphate isomerase): implicated via orthology, IEA based on TPI1 (Hsa)
- ZK632.4 (putative mannose-6-phosphate isomerase): implicated via orthology, IEA based on MPI (Hsa)

Disease: carbohydrate metabolic disorder
An inherited metabolic disorder that affect the catabolism and anabolism of carbohydrates.
Identifier: DOID:2978
Synonyms: carbohydrate metabolism, inborn error; carbohydrate metabolism, inborn errors; disorder of carbohydrate transport and metabolism; inborn carbohydrate metabolism disorder; inborn errors of carbohydrate metabolism
Parent terms: is a inherited metabolic disorder
Child terms with annotated genes: PHGDH deficiency (1); glycogen metabolism disorder (27); Ogden syndrome (1); glycerol kinase deficiency (1); congenital disorder of deglycosylation (1); isolated glycolic aciduria (1); pentosuria (1); D-glyceric aciduria (1); congenital sucrase-isomaltase deficiency (2); congenital lactase deficiency (1); lactose intolerance (1); mucopolysaccharidosis (8); fucosidosis (1); glucosephosphate dehydrogenase deficiency (2); primary hyperoxaluria (1); glycoproteinosis (3); pyruvate decarboxylase deficiency (9); pyruvate carboxylase deficiency disease (1); glucose metabolism disease (818); fructose-1,6-bisphosphatase deficiency (1); congenital disorder of glycosylation (65); multiple carboxylase deficiency (1); Fructose Metabolism, Inborn Errors (2); Pyruvate Metabolism, Inborn Errors (32); Mannosidase Deficiency Diseases (2); galactosemia (23)
